Yunis Varon syndrome
Homo sapiens, Enrichr library Rare Diseases AutoRIF ARCHS4 Predictions

Set type: genes associated with a disease
Resource: https://amp.pharm.mssm.edu/geneshot/

Genes (200):
ITIH4, CAPG, EHHADH, LRG1, SPRR1B, F12, ORM1, SLC66A2, GNMT, HAO2, ITIH1, AGXT2, APOA5, OIT3, PMEL, CYP27A1, DPYS, ADH1A, MTND4P20, AMDHD1, ABCB11, SAA4, MAN2B1, AFM, F9,
F11, C4B, CFH, GJB1, KNG1, RP11-35N6.6, ALDH4A1, C8A, CYP2C9, PLEKHB2, ACOT12, DEFB4B, RP1-20N18.10, HMGCS2, GPR15LG, ANO6, HAO1, HAL, RAB32, WFDC5, SAA2-SAA4, PTPRU, F13B, C8B, CYP4A11,
F2, SPRR2A, ADH6, NAT2, ACSM5, SHMT1, MBL2, UROC1, IVL, INHBC, CD68, HSD17B6, AGXT, FURIN, C3P1, ABCB4, CDSN, ABCG8, SLC25A47, C6, CYP2E1, TPP1, ANGPTL3, GLYATL1, PROC,
PLGLB2, HGD, HGFAC, NPL, GRAMD4, FGG, HPX, CPB2, CYP4F2, VTN, RP5-966M1.6, PGLYRP2, CFHR4, SERPINA4, SPRR2D, CREG1, EXOC3, PLG, APOH, KRT16, SBSN, MFSD1, SLC2A2, ADH4, ACSM2A,
SPRR2G, UGT1A3, CYP2A6, TOM1, APOC2, ANG, UGT2B4, SPRR1A, ARG1, BHMT, FCN3, SLC22A1, MAT1A, GYS2, TDO2, F7, UGT1A4, FMO3, S100A7, C4BPA, SPRR2E, PAH, ALB, CFB, MITF,
BHMT2, DEFB4A, GJB2, ASAH1, PIK3AP1, FTCD, CYP4A22, HPD, CYP4F3, BAAT, GJB6, S100A7A, TAT, RP4-608O15.3, AKR1C4, GM2A, CFHR2, FCN2, KRTDAP, PROS1, CFHR3, CFHR5, APOC1, APOF, TREML3P,
LCE3D, SPRR2B, PGLYRP3, C9, ALOX12B, HPR, FGB, SERPINC1, OSGIN1, GLYAT, KRT6C, ORM2, NR1I2, CTC-518B2.8, TFR2, SDS, USP12, AOX1, SLCO1B1, UGT2B7, NCOA4, GLYCTK, CYP8B1, ACSM2B, CYP2D6,
STOM, IL36RN, SEC16B, APOC4-APOC2, HRG, SLC22A7, PON1, SLC22A10, IL36G, ADH1C, CERS3, CTSA, APCS, CYP2B6, CYP2C19, SPRR2F, SLCO1B3, LPA, GCKR, FGA, PCK1, LIMS1, FGL1, CYP2C8, TGM1
